Gene list: abnormal pyramidal signs
Species: Homo sapiens
Database: Harmonizome dataset HPO Gene-Disease Associations
Description: Functional neurological abnormalities related to dysfunction of the pyramidal tract. (Human Phenotype Ontology, HP_0007256)
Link: http://compbio.charite.de/hpoweb/showterm?id=HP:0007256
Set type: phenotype
Association: gene-phenotype associations by mapping disease genes to disease phenotypes
Measurement: association by data aggregation

Genes (705):
ASNS, GTF2IRD1, OPA3, ARHGEF9, FANCC, PRTN3, LORICRIN, TPK1, COX10, NSMF, SMPD1, GLUL, MEOX1, BICD2, TUBG1, EIF2B3, REEP2, IQCB1, PDE6A, SLC17A5, FANCA, ELN, IFIH1, SURF1, GNAQ,
PEX7, POLA1, FUCA1, MT-ATP8, GTF2I, STXBP1, MRPS22, DUSP6, SMARCB1, PSMB8, CNGB1, NDUFS3, TUBB3, CDKL5, PEX19, FLRT3, ADSL, NDUFAF5, SACS, GUCY1A1, AARS2, KIF11, HTT, EDNRB, PRKN,
TUBGCP6, CRBN, LMNB1, JPH3, ATP1A2, MCOLN1, ERCC3, MT-ND5, HLA-DPB1, PQBP1, ADGRG1, LIMK1, L2HGDH, CDHR1, SLC6A5, CYP7B1, TTR, FBXO7, PDE6G, CHMP2B, RASA1, GJB1, CLPP, ACTA1, L1CAM,
NDUFA12, GAN, PHGDH, PSAT1, ATM, FIG4, SUOX, RLBP1, SLC12A6, MTFMT, RHO, GBA1, DARS2, RAB3GAP2, GJB2, POLG, C4A, OPHN1, GCH1, NR2E3, PRICKLE1, PEX11B, MRE11, NOD2, OGDH,
SQSTM1, ADCY5, CHL1, RARS2, ITM2B, GM2A, AP4M1, PRSS12, SLC7A14, B4GALNT1, ARG1, PSEN1, PTS, BCAP31, ALDH18A1, TLR4, HLA-B, ALG3, DNASE1L3, ROGDI, HYCC1, VPS37A, ATXN10, PAX1, SIX3,
SOD1, PEX13, DHCR24, CASK, SOX2, SIL1, TGM6, NDUFS8, HSPD1, GCDH, PCCA, SIGMAR1, ATXN1, TINF2, MECP2, ABCC8, PPP2R2B, GDF6, PEX6, ST3GAL5, NDUFA10, CYFIP1, MLC1, PIGN, MT-CO2,
FXN, NDUFB3, NDUFV1, CLP1, DDHD2, ANO10, MT-CO1, GBA2, FAM161A, CA4, AAAS, ATN1, PRPF6, SPG11, MAN2B1, DPYD, ACOX1, GLRA1, BCS1L, STAMBP, PHYH, TBC1D24, CC2D2A, RNF216, MTO1,
CRLF1, PRPF31, PFN1, SNRPN, EYS, PEX10, PANK2, GJC2, WASHC5, PRPS1, NSUN2, KCNAB2, RP1, PCCB, GRM1, COQ8A, PROK2, PDYN, MSH2, ZNF592, TP53, GALC, CP, NIPBL, PRKCG,
UBE3A, XPA, CBS, MLH1, TPP1, LARS2, TACR3, ELOVL4, LYRM7, PPT1, MARS2, ZFYVE26, DLAT, NT5C2, LCA5, OFD1, EIF2B1, APOA1, MYO5A, GUCA1B, HSD17B4, AIMP1, CTDP1, FANCD2, KIF5A,
ARFGEF2, RP2, NMNAT1, UQCRQ, ADAR, ABCD1, DGUOK, DARS1, PAX3, RFC2, LRAT, SOX10, AP5Z1, CRX, FLNA, MCCC2, COASY, CLRN1, PIGA, ALDH3A2, MT-CO3, PRPF4, FGF17, RBP3, ALG11,
BRIP1, TNFRSF11A, HMBS, IDH3B, ANG, CHMP1A, ATXN3, SAMHD1, NDUFS6, CYP27A1, SDHAF1, RPGRIP1, EIF2B2, NDP, CNTN4, SKI, NDUFS2, CREBBP, AIPL1, NDUFA1, WDR62, RNF170, B3GALNT2, CLCF1, SPTBN2,
NIPA1, TARDBP, RP9, TBC1D20, SLC2A1, IL10, DMPK, BAZ1B, PAH, ATP10A, CCT5, ALAD, ERCC4, MAK, USH2A, CNGA1, PROM1, TTBK2, FEZF1, SLC6A8, IKBKG, MCPH1, BCKDHB, RPGR, DYNC1H1,
SDHA, PEX5, EYA1, CTNS, VRK1, PDE6B, HEXB, FOXG1, SOX3, INPP5E, CLIP2, NDUFAF1, NOP56, RD3, TTC19, EARS2, LYST, BCKDHA, TOPORS, PLCB1, COL4A1, NAA10, IMPG2, CSF1R, EMX2,
FGFR1, SLC6A19, SLC30A10, TUBB2B, KANK1, JAM3, BRAF, MT-TS2, RAD51C, SPATA7, KCND3, IMPDH1, IL12RB2, B3GALT6, CAV1, AIFM1, VHL, RNASEH2A, HRAS, POMT1, ZFP90, EOGT, CERKL, SLC25A15, STAT4,
PRDM16, RDH12, SLC2A3, REEP1, PTPN22, HS6ST1, FA2H, ANK3, RAB18, AP4E1, GUCY2D, DDHD1, ZNF335, HTRA1, ATXN8, ABCA1, VLDLR, HARS2, TUBB4A, MT-TL1, CTC1, ARNT2, PRPF3, MED17, ARHGAP31,
EIF2B5, CACNA1A, KCNJ13, SEMA4A, FGF8, DPAGT1, KIF5C, PRRT2, MEFV, TUB, ITPR1, ATP13A2, MT-TS1, AFG3L2, KISS1R, COL4A2, TMEM67, SETX, PDHX, MT-TQ, NFIX, MTRFR, KCNC3, TTC8, PMS2,
MT-TF, PRKRA, MOCS2, NAGA, SLC25A12, SLC16A2, ERF, TREX1, TBL2, MAT1A, WWOX, LARGE1, ARL6, CLIC2, DDC, PAFAH1B1, NEK2, WDR45, AP4S1, PNPLA6, OTX2, RNASEH2B, GBE1, GJB6, NDUFA2,
HSPG2, NDUFS1, HEPACAM, FANCG, PRPH2, C9orf72, BRCA2, PEX1, TERT, NDUFA11, SPRY4, SAG, ZC4H2, EXT1, NDUFS7, OCA2, SLC25A19, TYROBP, NDUFAF2, VAMP1, MATR3, SLC6A3, AMT, ATRX, RBPJ,
IL17RD, SETBP1, PROKR2, TUBA1A, ROM1, OCLN, RNU4ATAC, SUMF1, DPM1, ASPA, ABCC6, NF1, MT-ND6, TIMM8A, ARX, PTEN, PEX2, EZH2, KCNQ3, CEP290, KCNA1, NRL, ATP6AP2, ADA2, RTN2,
GMPPB, CRB1, NDUFS4, RGR, KLHL7, DKC1, FTO, PNP, DOCK6, ERCC2, GAD1, ERCC5, GJA1, FKRP, WDR81, LIAS, ARL2BP, RTTN, PINK1, IDUA, AGA, ERLIN2, PRPF8, ANOS1, ARSA,
RUBCN, RTEL1, RAB27A, ERCC1, FMR1, SUCLA2, PEX26, RRM2B, NEXMIF, WASHC4, FANCB, ABCB7, NDUFAF6, FANCI, SLX4, NDUFB9, TULP1, VPS53, CA8, GPHN, SCN4A, SCN1A, ZFYVE27, ARID1B, SLC19A3,
COX15, FANCE, GLRB, MT-ND4, SNRNP200, FANCF, FANCL, CTLA4, RANBP2, NUP62, KCNT1, SPAST, TAF2, SLC52A3, CHCHD10, POMGNT1, PSAP, TSEN54, MMUT, HESX1, SLC25A22, RPGRIP1L, GARS1, RNASEH2C, NSD1,
AASS, FKTN, C19orf12, NDUFAF4, FANCM, MT-ND1, KRAS, MTPAP, SERAC1, SLC20A2, ABCA4, DHDDS, SCN2A, SMC3, MERTK, GABRD, RAD21, PALB2, GFAP, KIF1C, MSH6, LBR, NPC1, CFAP418, MOCS1,
SLC46A1, SPG7, UCHL1, SEMA3A, ATP1A3, POMT2, ABHD12, SPART, BSCL2, GAMT, NDUFA9, AMPD2, COQ9, EIF2B4, ATXN7, SLC1A3, PDE8B, EIF2AK3, GFM1, PDHA1, DNMT1, TUFM, STUB1, HDAC8, POLR3A,
GSS, TARS2, TFG, FSCN2, SHH, KIF1A, RNASET2, SMC1A, NUBPL, ERCC6, SEPSECS, KIZ, CYP2U1, KIF2A, PRNP, POLR3B, AP4B1, NOTCH1, QARS, ATP7A, NDE1, QDPR, TREM2, SPTAN1, ALS2,
PRF1, SPR, RAD50, ATXN8OS, AUH, RETREG1, PCBD1, TOR1A, SLC33A1, GMPPA, ABAT, BEST1, TBX2, PDGFRB, ATXN2, NDUFAF3, GLYCTK, MT-TW, WDR11, DOCK8, IL23R, CYB5R3, RPE65, HLCS, MFN2,
FTL, PCARE, HSD17B10, PLP1, FOXRED1, ATP8A2, ZNF513, ACP2, EXOSC3, MT-TH, NDUFV2, MCCC1, TSC1, NPC2, LINS1, PLA2G6, KDM5C, PEX14, CPT1A, CTSD, TPI1, PEX3, GDF3, CTNNB1, TBX4,
AP1S2, DHCR7, ATL1, SPG21, GLB1, RPS6KA3, NALCN, GLDC, PEX12, FUS, TECPR2, NTNG1, HPRT1, AMACR, KCNQ2, NEU1, BTD, EXT2, TTPA, NOTCH3, DBT, RPIA, CACNA1D, PEX16, PRCD,
RAB3GAP1, CHD7, LAMB2, GCSH, DCX
